Disease: renal carcinoma
Species: Rattus norvegicus
Database: Rat Genome Database disease ontology annotations
Description: A kidney cancer that derives from the lining of the proximal convoluted tubule (the very small tubes in the kidney that filter the blood and remove waste products).
Identifier: DOID:4451
Synonyms: carcinoma of kidney; kidney carcinoma
Parent terms: is a kidney cancer; is a carcinoma
Child terms with annotated genes: renal cell carcinoma (6469)
Further genes annotated only to more specific terms: 6465
Evidence codes: IEP expression pattern; ISO sequence orthology

Genes annotated directly (8):
- Junb (JunB proto-oncogene, AP-1 transcription factor subunit): IEP PMID:9405228
- Jund (JunD proto-oncogene, AP-1 transcription factor subunit): IEP PMID:9405228
- Letmd1 (LETM1 domain containing 1): ISO PMID:12879013
- Mtor (mechanistic target of rapamycin kinase): ISO from ClinVar PMID:17360675
- Fosl1 (FOS like 1, AP-1 transcription factor subunit): IEP PMID:9405228
- Mcph1 (microcephalin 1): ISO PMID:25197360
- Fosl2 (FOS like 2, AP-1 transcription factor subunit): IEP PMID:9405228
- Jun (Jun proto-oncogene, AP-1 transcription factor subunit): IEP PMID:9405228
